# alternating hemiplegia of childhood

Organism: Caenorhabditis elegans
Source: Alliance of Genome Resources disease annotations
Evidence codes: IEA electronic annotation

A hemiplegia characterized by recurrent episodes of temporary weakness or complete paralysis on one or both sides of the body.

Associated genes (1):
- eat-6 (Sodium/potassium-transporting ATPase subunit alpha): implicated via orthology, IEA based on ATP1A2 (Hsa), ATP1A3 (Hsa), Atp1a3 (Mmu)

Identifier: DOID:0050635
Synonyms: AHC; alternating hemiplegia; alternating hemiplegia syndrome
Parent terms: is a hemiplegia
